Gene set: g-protein coupled purinergic receptor signaling pathway
Species: Homo sapiens
Database: Harmonizome dataset GO Biological Process Annotations
Description: The series of molecular signals generated as a consequence of a receptor binding to an extracellular purine or purine derivative and transmitting the signal to a heterotrimeric G-protein complex to initiate a change in cell activity. (Gene Ontology, GO_0035588)
Link: http://amigo.geneontology.org/amigo/term/GO:0035588
Set type: biological process
Association: gene-biological process associations from curated gene annotations
Measurement: association by literature curation

Genes (20):
ADCY5 ADORA1 ADORA2A ADORA2B ADORA3 GNAI2 GPR171 GPR34 GPR87 P2RY1 P2RY10 P2RY11 P2RY12 P2RY13 P2RY14 P2RY2 P2RY4 P2RY6 P2RY8 PTAFR
